Transcription factor: GTF3A (general transcription factor IIIA)
Species: Homo sapiens
Database: ChEA3 tissue library, pancreas
Content: genes co-expressed with the factor in samples of this tissue

Co-expressed genes (300):
NSL1, MRPL46, UCHL3, MRPS31, UROS, MED4, LSM10, ZNF32, POMP, MRPS14, CENPS, GCSH, SARNP, COX5A, DUSP12, PARK7, EMC6, GTF2A2, DNAJC8, ARV1, TAF12, CWC15, COX20, SMIM10L1, ATP5MG,
NDUFAB1, LYSET, VPS29, ETFRF1, TIMM22, SKIC8, NDUFAF1, RABIF, GPN3, MPC2, SNAPIN, RPA2, MPHOSPH6, GON7, LYRM1, NDUFA12, EXOSC1, TXNDC17, EEF1AKMT1, PFDN2, MRPS15, HIKESHI, SAP18, SUMO1, TEX30,
EXOSC8, FDX1, YEATS4, SNRPF, UQCC4, APIP, IFTAP, SDHAF2, PPCS, PSMB6, MAGOHB, CIAO2A, ALKBH3, PPA1, SVBP, EBPL, TSEN15, GTF2F2, CUTC, CAMTA1, BCAS2, RPS13, RTRAF, EAPP, SRP14,
SNAPC5, WASHC3, TMEM126B, PTPMT1, NDUFB10, TIMM8B, THYN1, RWDD3, PSMB5, MED30, C11orf58, CACYBP, LYPLAL1, RHEB, MTHFS, APOO, ITGAE, NUFIP1, HSBP1, TIPIN, UBE2N, GNG10, C1orf50, FTH1P10, UQCRFS1,
TIMM9, TSLIG1, JTB, POP5, IMP3, MICOS10, CMAS, MRPS21, MAGOH, ZNF684, COX4I1, ATP5F1C, EEF1AKMT2, COX16, DERL2, PIGBOS1, CHCHD1, GLRX2, MRPL48, SLC25A33, NDUFS5, RPL36AL, GEMIN2, DUT, LCMT1,
ATP5PB, EMC4, KTI12, C11orf98, PPA2, BORCS5, TRAPPC2L, CCDC59, MED11, TMEM126A, NGDN, PIGC, MED31, CIAO2B, MRPL47, PPP2R3C, NSMCE1, UQCRH, DPH5, DORIP1, BACC1, C1orf53, PHYH, NOP10, TSFM,
CMC2, DERA, SCNM1, PUS3, EMG1, GGPS1, SPRYD7, TMEM220, LAMTOR5, METTL18, POLR3K, ISCA2, TRAPPC3, PDCL3, PIERCE2, POLR3GL, FKBP3, PIGH, RPL21P39, MRPS18C, TMEM216, ELP4, C15orf61, ARL3, MTIF3,
METTL23, UBE2V2, ACYP1, NEDD8, ZNF593, WASHC2FP, TRIAP1, THAP1, SKP1, MEAF6, CHMP4A, SNRNP40, NAA38, MYCBP, RP4-756H11.5, MZT1, MED19, NAXE, PYM1, COMMD6, HACD1, PRPF18, C14orf119, RNLS, MRPL16,
MRPL51, PXMP2, SS18L2, RPP38, LAMTOR2, ATP5MJ, SNRPE, TIMM10, DAP3, C1orf52, PSMA5, RAB4A, CISD1, ACTR6, SNRNP25, IFT25, COA6, ZCRB1, TXNL1, MRPL24, THOC7, C11orf71, PCBD1, RPP30, MRPS11,
ISCU, ALG5, GTF3C6, TEFM, C1orf56, MRPL21, TBPL1, FTH1P8, MISFA, BOLA2, TFB2M, PSMG2, MCUB, COMMD8, MRPL18, LYSMD2, RXYLT1, CFAP300, HDIP1, MRPL9, XTBD1, FXN, TMEM70, TMEM256, GLOD4,
SNX7, TMEM186, PSMA1, MRM3, TRMT112, BOLA3, SLIRP, TMEM230, GET1, RLIG1, NDUFC2, SDHB, ACTR10, CTD-3035D6.1, PSTK, LSM3, ESD, CDADC1, DYNLL1, STX8, NXT1, PFDN5, CFAP68, NDUFS4, SYF2,
DCTPP1, RMND1, TRAPPC4, RBM34, POP4, TIMM17A, TXNDC9, TMEM11, SPAG7, NUDT7, LAMTOR1, TOMM22, CKLF, NUDT5, PTS, DYRK4, DUSP11, UBE2F, RTCA, H2AC25, CRADD, MRPL40, LSM1, FAU, TPRKB
